maintenance of transcriptional fidelity during transcription elongation by RNA polymerase III
Saccharomyces cerevisiae S288C, Gene Ontology annotations

Suppression of the occurrence of transcriptional errors, such as substitutions and/or insertions of nucleotides that do not correctly match the template base, during the process of transcription elongation from a RNA polymerase III promoter.

Identifier: GO:0001195
Synonyms: maintenance of transcriptional fidelity during DNA-dependent transcription elongation from RNA polymerase III promoter; maintenance of transcriptional fidelity during DNA-templated transcription elongation from RNA polymerase III promoter
Parent terms: is a maintenance of transcriptional fidelity during transcription elongation; part of transcription elongation by RNA polymerase III
Aspect: biological process
Evidence codes: IDA direct assay; IEA electronic annotation

Genes annotated directly (2):
- NHP6A (high-mobility group nucleosome-binding protein): involved in, IDA PMID:16407207; IEA
- NHP6B (high-mobility group nucleosome-binding protein): involved in, IDA PMID:16407207; IEA
